Organism: Rattus norvegicus
Source: Rat Genome Database disease ontology annotations
Evidence codes: ISO sequence orthology

Genes annotated directly (1):
- Kcnk4 (potassium two pore domain channel subfamily K member 4): ISO from OMIM

Disease: Facial Dysmorphism, Hypertrichosis, Epilepsy, Intellectual/Developmental Delay, and Gingival Overgrowth Syndrome
FHEIG is caused by heterozygous mutation in the KCNK4 gene on chromosome 11q13. (OMIM)
Identifier: DOID:9006075
Synonyms: FHEIG
Parent terms: is a intellectual disability; is a epilepsy; is a gingival overgrowth; is a hypertrichosis; is a Craniofacial Abnormalities
